Organism: Homo sapiens
Source: miEAA, miRTarBase mature

microRNAs (2):
- hsa-miR-215-5p
- hsa-miR-192-5p

microRNA set: TMEM106A
